# Bearded gene family (BRD-F)

Organism: Drosophila melanogaster
Source: FlyBase gene groups

Members (8):
- E(spl)m6-BFM (Enhancer of split m6, Bearded family member)
- E(spl)m4-BFM (Enhancer of split m4, Bearded family member)
- BobA (Brother of Bearded A)
- E(spl)malpha-BFM (Enhancer of split malpha, Bearded family member)
- E(spl)m2-BFM (Enhancer of split m2, Bearded family member)
- Brd (Bearded)
- Ocho (ocho)
- Tom (Twin of m4)

Identifier: FBgg0001065
